# PSMD8

Organism: Homo sapiens
Source: miEAA, NPInter precursor

microRNAs (2):
hsa-mir-148b hsa-mir-148a
